Organism: Homo sapiens
Source: miEAA, NPInter mature

microRNAs (41):
hsa-miR-106a-3p, hsa-miR-106b-3p, hsa-miR-141-3p, hsa-miR-154-3p, hsa-miR-15b-5p, hsa-miR-16-1-3p, hsa-miR-18a-3p, hsa-miR-18b-5p, hsa-miR-195-3p, hsa-miR-200a-5p, hsa-miR-205-5p, hsa-miR-20b-3p, hsa-miR-300, hsa-miR-302a-3p, hsa-miR-302b-3p, hsa-miR-302d-3p, hsa-miR-302e, hsa-miR-372-3p, hsa-miR-373-3p, hsa-miR-374c-5p, hsa-miR-381-3p, hsa-miR-409-5p, hsa-miR-424-5p, hsa-miR-4735-5p, hsa-miR-485-3p,
hsa-miR-488-3p, hsa-miR-495-3p, hsa-miR-519d-3p, hsa-miR-520a-5p, hsa-miR-520b-3p, hsa-miR-520c-3p, hsa-miR-520d-5p, hsa-miR-520e-3p, hsa-miR-520f-3p, hsa-miR-526b-3p, hsa-miR-539-3p, hsa-miR-543, hsa-miR-5688, hsa-miR-655-3p, hsa-miR-892c-3p, hsa-miR-93-3p

microRNA set: RP11-379K17.11
